# ACBD4

Organism: Homo sapiens
Source: miEAA, NPInter mature

microRNAs (4):
- hsa-miR-423-5p
- hsa-miR-760
- hsa-miR-3184-3p
- hsa-miR-491-3p
